GO term: histone H2AXY142 kinase activity
Species: Mus musculus
Database: Gene Ontology annotations
Description: Catalysis of the reaction: histone H2AX-tyrosine (position 142) + ATP = (histone H2AX-phosphotyrosine (position 142) + ADP. This reaction is the addition of a phosphate group to the serine residue at position 142 of histone variant H2AX.
Identifier: GO:0140801
Synonyms: gamma-H2AX-S142 kinase activity; histone H2AX-Y142 kinase activity; histone kinase activity (H2AX-Y142 specific)
Parent terms: is a protein tyrosine kinase activity; is a histone H2AX kinase activity
Aspect: molecular function
Evidence codes: IEA electronic annotation; ISO sequence orthology; ISS sequence or structural similarity

Genes annotated directly (1):
- Baz1b (bromodomain adjacent to zinc finger domain, 1B): enables, IEA; ISS; ISO
